GO term: neuropeptide Y receptor activity
Species: Caenorhabditis elegans
Database: Gene Ontology annotations
Description: Combining with neuropeptide Y to initiate a change in cell activity.
Identifier: GO:0004983
Parent terms: is a neuropeptide receptor activity
Aspect: molecular function
Evidence codes: IEA electronic annotation

Genes annotated directly: enables, IEA (14):
npr-34, npr-1, npr-7, tkr-3, npr-6, npr-12, npr-10, npr-8, npr-4, npr-14, npr-11, npr-13, npr-2, ador-1
